testis inflammation
Mus musculus, Mouse Genome Informatics, Mammalian Phenotype annotations of single-gene genotypes

local accumulation of fluid, plasma proteins, and leukocytes in the testis

Identifier: MP:0001875
Synonyms: orchitis; testicle inflammation; testicular inflammation
Parent terms: is a reproductive system inflammation; is a abnormal testis physiology

Genes whose perturbation gives this phenotype (2):
- Kif1c (kinesin family member 1C): Kif1c<Orch3-BALB/cByJ>/Kif1c<Orch3-BALB/cByJ> PMID:7777570
- Wfdc15a (WAP four-disulfide core domain 15A): Wfdc15a<em1Ohbo>/Wfdc15a<em1Ohbo> PMID:39222051
